SNIP1
Homo sapiens, miEAA, miRTarBase mature

microRNAs (23):
hsa-miR-1266-5p hsa-miR-1972 hsa-miR-1976 hsa-miR-301a-3p hsa-miR-3190-5p hsa-miR-3613-3p hsa-miR-3664-3p hsa-miR-3926 hsa-miR-4433a-3p hsa-miR-4518 hsa-miR-4650-5p hsa-miR-4722-3p hsa-miR-4740-3p hsa-miR-4786-5p hsa-miR-5089-5p hsa-miR-548s hsa-miR-5583-3p hsa-miR-619-5p hsa-miR-6506-5p hsa-miR-6727-3p hsa-miR-6747-3p hsa-miR-6778-3p hsa-miR-6849-3p
